microRNA set: intraciliary retrograde transport (GO:0035721)
Species: Homo sapiens
Database: miEAA, GO Annotations indirect mature

microRNAs (127):
hsa-miR-149-3p, hsa-miR-3681-3p, hsa-miR-6740-5p, hsa-miR-3942-3p, hsa-miR-340-5p, hsa-miR-6837-3p, hsa-miR-450a-1-3p, hsa-miR-335-5p, hsa-miR-218-5p, hsa-miR-23a-3p, hsa-miR-6715b-3p, hsa-let-7a-5p, hsa-miR-3919, hsa-miR-6883-5p, hsa-miR-101-3p, hsa-miR-4310, hsa-miR-124-3p, hsa-miR-92a-3p, hsa-miR-4728-5p, hsa-miR-4726-3p, hsa-miR-6513-5p, hsa-miR-3163, hsa-miR-3665, hsa-miR-155-5p, hsa-miR-5692a,
hsa-miR-943, hsa-miR-6500-5p, hsa-miR-23c, hsa-miR-3121-3p, hsa-miR-3152-3p, hsa-miR-130a-5p, hsa-miR-3179, hsa-miR-328-3p, hsa-miR-892a, hsa-miR-4736, hsa-miR-4715-3p, hsa-miR-6080, hsa-miR-6808-5p, hsa-miR-6516-3p, hsa-miR-30c-1-3p, hsa-miR-3974, hsa-miR-3616-5p, hsa-miR-624-3p, hsa-miR-659-3p, hsa-miR-216a-3p, hsa-miR-141-5p, hsa-miR-1827, hsa-miR-6754-3p, hsa-miR-6715a-3p, hsa-miR-6770-5p,
hsa-miR-4457, hsa-miR-6831-5p, hsa-miR-6849-5p, hsa-miR-4633-3p, hsa-miR-383-3p, hsa-miR-30b-3p, hsa-miR-766-5p, hsa-miR-144-3p, hsa-miR-125b-5p, hsa-miR-513a-5p, hsa-miR-6077, hsa-miR-6788-5p, hsa-miR-6874-5p, hsa-miR-133a-3p, hsa-miR-6785-5p, hsa-miR-4760-3p, hsa-miR-6780a-5p, hsa-miR-5007-3p, hsa-miR-192-5p, hsa-miR-3136-3p, hsa-miR-3064-3p, hsa-miR-573, hsa-miR-4439, hsa-miR-3681-5p, hsa-miR-4793-3p,
hsa-miR-558, hsa-miR-3136-5p, hsa-miR-3165, hsa-miR-7106-5p, hsa-miR-412-3p, hsa-miR-940, hsa-miR-7157-5p, hsa-miR-4795-5p, hsa-miR-449c-3p, hsa-miR-887-5p, hsa-miR-7977, hsa-miR-4756-3p, hsa-miR-26b-5p, hsa-miR-27b-3p, hsa-miR-544a, hsa-miR-548c-3p, hsa-miR-4528, hsa-miR-3927-3p, hsa-miR-3689a-3p, hsa-miR-95-5p, hsa-miR-3689b-3p, hsa-miR-6893-5p, hsa-miR-6089, hsa-miR-513b-5p, hsa-miR-1273h-5p,
hsa-miR-1279, hsa-miR-221-3p, hsa-miR-6866-5p, hsa-miR-205-3p, hsa-miR-6779-5p, hsa-miR-3154, hsa-miR-6799-5p, hsa-miR-23b-3p, hsa-miR-3913-5p, hsa-miR-4650-3p, hsa-miR-30c-2-3p, hsa-miR-3130-3p, hsa-miR-29b-2-5p, hsa-miR-215-5p, hsa-miR-6825-5p, hsa-miR-8086, hsa-miR-331-3p, hsa-miR-125b-2-3p, hsa-miR-6738-3p, hsa-miR-7155-3p, hsa-miR-205-5p, hsa-miR-22-3p, hsa-miR-3689c, hsa-miR-93-3p, hsa-miR-27a-3p,
hsa-miR-3122, hsa-miR-128-3p
